Compound: ADENINE
Species: Homo sapiens
Database: Probes & Drugs

Targets (8):
- PI4KA (phosphatidylinositol 4-kinase alpha): biochemical pActivity 4.07
- LMNA (lamin A/C): biochemical pActivity 5.6
- PI4KB (phosphatidylinositol 4-kinase beta): biochemical pActivity 4.07
- PI4K2A (phosphatidylinositol 4-kinase type 2 alpha): biochemical pActivity 4.07
- PI4K2B (phosphatidylinositol 4-kinase type 2 beta): biochemical pActivity 4.07
- XDH (xanthine dehydrogenase): biochemical pActivity 4.96
- LRRK2 (leucine rich repeat kinase 2): biochemical pActivity 4.98
- DRD3 (dopamine receptor D3): biochemical pActivity 4.85
